Organism: Homo sapiens
Source: Enrichr library Rummagene signatures
Set type: gene sets mined from supplementary tables of open-access papers
Resource: https://rummagene.com/

Labelled up (69):
- ABHD12 (abhydrolase domain containing 12, lysophospholipase)
- ACTN1 (actinin alpha 1)
- AHCYL1 (adenosylhomocysteinase like 1)
- ANXA11 (annexin A11)
- AP2A1 (adaptor related protein complex 2 subunit alpha 1)
- ARHGAP44 (Rho GTPase activating protein 44)
- ATP6V1B2 (ATPase H+ transporting V1 subunit B2)
- BAP1 (BRCA1 associated deubiquitinase 1)
- BCL6 (BCL6 transcription repressor)
- BIN1 (bridging integrator 1)
- CALM3 (calmodulin 3)
- CAMTA2 (calmodulin binding transcription activator 2)
- CD81 (CD81 molecule)
- CDK16 (cyclin dependent kinase 16)
- CPM (carboxypeptidase M)
- CRYAB (crystallin alpha B)
- CSRP1 (cysteine and glycine rich protein 1)
- CST3 (cystatin C)
- CTSB (cathepsin B)
- CYC1 (cytochrome c1)
- DAAM2 (dishevelled associated activator of morphogenesis 2)
- DCXR (dicarbonyl and L-xylulose reductase)
- DGKZ (diacylglycerol kinase zeta)
- DUSP7 (dual specificity phosphatase 7)
- EHD2 (EH domain containing 2)
- EHD3 (EH domain containing 3)
- EPAS1 (endothelial PAS domain protein 1)
- ERF (ETS2 repressor factor)
- FKBP8 (FKBP prolyl isomerase 8)
- GABARAPL1 (GABA type A receptor associated protein like 1)
- GABARAPL3 (GABA type A receptor associated protein like 3 (pseudogene))
- GAPDH (glyceraldehyde-3-phosphate dehydrogenase)
- GLUL (glutamate-ammonia ligase)
- GSN (gelsolin)
- IDS (iduronate 2-sulfatase)
- MAL (mal, T cell differentiation protein (MAL blood group))
- MAP2K1 (mitogen-activated protein kinase kinase 1)
- MBD3 (methyl-CpG binding domain protein 3)
- MED29 (mediator complex subunit 29)
- MEF2D (myocyte enhancer factor 2D)
- MINK1 (misshapen like kinase 1)
- MT3 (metallothionein 3)
- MTCH1 (mitochondrial carrier 1)
- MYH9 (myosin heavy chain 9)
- NIPAL3 (NIPA like domain containing 3)
- PAM (peptidylglycine alpha-amidating monooxygenase)
- PER1 (period circadian regulator 1)
- PFKP (phosphofructokinase, platelet)
- PLD3 (phospholipase D family member 3)
- PPP1R9B (protein phosphatase 1 regulatory subunit 9B)
- PTK2B (protein tyrosine kinase 2 beta)
- RAB11FIP5 (RAB11 family interacting protein 5)
- RAB3A (RAB3A, member RAS oncogene family)
- RAPGEF5 (Rap guanine nucleotide exchange factor 5)
- RGCC (regulator of cell cycle)
- ROGDI (rogdi atypical leucine zipper)
- SIRT2 (sirtuin 2)
- SLC25A11 (solute carrier family 25 member 11)
- SPRYD3 (SPRY domain containing 3)
- TMEM125 (transmembrane protein 125)
- TMEM184B (transmembrane protein 184B)
- TNIP1 (TNFAIP3 interacting protein 1)
- TNS1 (tensin 1)
- TNS3 (tensin 3)
- TPCN1 (two pore segment channel 1)
- TXNIP (thioredoxin interacting protein)
- WBP2 (WW domain binding protein 2)
- YJEFN3 (YjeF N-terminal domain containing 3)
- ZBTB7B (zinc finger and BTB domain containing 7B)

Set: PMC9675452-jciinsight-7-162101-s237.xlsx-DEGs-Rh Zhu Hipp Rh AF Term-v-Pre Up
Study: PMC9675452
